Relations of Homo sapiens LCK in curated interaction databases, through Pathway Commons

LCK interacts with ABI1 (IntAct/BioGRID) [PMID 20598684, 34079125]; ABL1 (IntAct) [PMID 17129785]; ACBD3 (BioGRID) [PMID 34079125]; ACP1 (HPRD) [PMID 9038134]; ACTB (IntAct) [PMID 15047060]; ADAM10 (IntAct/BioGRID) [PMID 11741929, 25036101]; ADAM15 (IntAct/BioGRID/HPRD) [PMID 11741929, 16374509, 25825872]; AFG3L2 (BioGRID) [PMID 34079125]; AHNAK2 (BioGRID) [PMID 34079125]; AIP (BioGRID) [PMID 34079125]; AJUBA (BioGRID) [PMID 15870274]; AMOT (BioGRID) [PMID 34079125]; ANK3 (BioGRID) [PMID 34079125]; ANKRD26 (BioGRID) [PMID 34079125]; ANXA1 (IntAct) [PMID 15047060]; ANXA2 (IntAct) [PMID 15047060]; ANXA6 (IntAct) [PMID 15047060]; AP2A1 (BioGRID) [PMID 34079125]; AP3D1 (BioGRID) [PMID 34079125]; AP3M1 (BioGRID) [PMID 34079125]; AP3S1 (BioGRID) [PMID 34079125]; AR (IntAct/BioGRID) [PMID 24728074]; ARAP2 (BioGRID) [PMID 34079125]; ARHGAP17 (BioGRID/HPRD) [PMID 11431473]; ARHGAP21 (BioGRID) [PMID 34079125].
LCK interacts with ARHGAP32 (BioGRID) [PMID 34079125]; ARL13B (BioGRID) [PMID 34079125]; ASB9 (IntAct/BioGRID) [PMID 32296183]; ATP2B1 (BioGRID) [PMID 34079125]; ATP5F1A (IntAct/BioGRID) [PMID 15047060, 31980649]; AUP1 (BioGRID) [PMID 36736316]; AURKB (BioGRID) [PMID 34079125]; AXL (BIND/BioGRID/HPRD) [PMID 9178760]; BAG2 (IntAct/BioGRID) [PMID 31980649]; BAG3 (BioGRID) [PMID 34079125]; BAG6 (BioGRID) [PMID 22863785, 29706626]; BASP1 (BioGRID) [PMID 34079125]; BCAR1 (BioGRID/HPRD) [PMID 9020138]; BCL3 (IntAct) [PMID 16099425]; BLK (IntAct/BioGRID) [PMID 32707033]; BMX (IntAct/BioGRID) [PMID 31980649]; BRAF (BioGRID) [PMID 34079125]; BRCA1 (BioGRID) [PMID 25184681]; C1QTNF2 (IntAct/BioGRID) [PMID 32296183]; CABLES1 (BioGRID) [PMID 34079125]; CACYBP (BioGRID) [PMID 34079125]; CAMLG (BIND) [PMID 16111633]; CARMIL1 (BioGRID) [PMID 34079125]; CASKIN2 (BioGRID) [PMID 34079125]; CBL (IntAct/BioGRID/HPRD) [PMID 7721825, 8621719, 8626543, 8900205, 9178909, 11904433 and 2 more].
LCK interacts with CBLB (BioGRID) [PMID 21453975]; CCDC8 (BioGRID) [PMID 34079125]; CCDC88A (BioGRID) [PMID 34079125]; CCNF (BioGRID) [PMID 33729478]; CCR5 (HPRD) [PMID 11591716]; CCT2 (IntAct/BioGRID) [PMID 31980649, 34079125]; CCT3 (IntAct/BioGRID) [PMID 31980649]; CCT4 (IntAct/BioGRID) [PMID 31980649]; CCT5 (IntAct/BioGRID) [PMID 31980649]; CCT6A (IntAct/BioGRID) [PMID 31980649]; CCT7 (IntAct/BioGRID) [PMID 31980649]; CCT8 (IntAct/BioGRID) [PMID 31980649]; CD2 (IntAct/BioGRID/HPRD) [PMID 8551220, 9677430]; CD247 (IntAct/DIP/BioGRID/HPRD) [PMID 8626561, 9047237, 14523017, 16461343, 24463463, 26390156]; CD28 (HPRD) [PMID 10430626]; CD38 (BioGRID/HPRD) [PMID 10636863, 14523017]; CD3E (IntAct/BioGRID/HPRD) [PMID 11855827, 14523017]; CD4 (IntAct/BioGRID/HPRD) [PMID 1835265, 8246987, 11854499, 12007789, 12601806, 15047060 and 4 more]; CD44 (BioGRID/HPRD) [PMID 8576267, 9573028]; CD48 (BioGRID/HPRD) [PMID 12007789]; CD5 (DIP/BioGRID/HPRD) [PMID 7513045, 21757751]; CD55 (IntAct/BioGRID/HPRD) [PMID 1385527, 25241761]; CD79A (HPRD) [PMID 10748115]; CD79B (HPRD) [PMID 8077654]; CD8A (HPRD) [PMID 8814252, 14500983].
LCK interacts with CD8B (BIND) [PMID 15980863]; CDC25C (HPRD) [PMID 11389730]; CDC37 (IntAct/BioGRID) [PMID 31980649, 34079125]; CDC42 (IntAct/HPRD) [PMID 16293614]; CDC42BPA (BioGRID) [PMID 34079125]; CDC42BPB (BioGRID) [PMID 34079125]; CDC45 (BioGRID) [PMID 14625311]; CDCA3 (BioGRID) [PMID 34079125]; CDCP1 (IntAct/BioGRID) [PMID 31980649]; CDK1 (IntAct/BioGRID) [PMID 31980649, 34079125]; CDK3 (BioGRID) [PMID 34079125]; CDKAL1 (IntAct/BioGRID) [PMID 25416956]; CEP55 (BioGRID) [PMID 34079125]; CEP89 (BioGRID) [PMID 34079125]; CHMP4B (BioGRID) [PMID 31586073]; CHORDC1 (BioGRID) [PMID 34079125]; CIMIP2B (IntAct/BioGRID) [PMID 32296183]; CISH (BioGRID) [PMID 21234523]; CNOT10 (BioGRID) [PMID 34079125]; CNP (BioGRID) [PMID 34079125]; COBLL1 (BioGRID) [PMID 34079125]; COG1 (BioGRID) [PMID 34079125]; CRYBG3 (BioGRID) [PMID 34079125]; CSF2RB (HPRD) [PMID 1638019]; CSF3R (HPRD) [PMID 9790917].
LCK interacts with CSK (IntAct/BioGRID/HPRD) [PMID 12485116, 31980649]; CSNK2B (IntAct/BioGRID) [PMID 21900206]; CSTF2T (BioGRID) [PMID 34079125]; CTDSP1 (IntAct/BioGRID) [PMID 32296183]; CTLA4 (BioGRID/HPRD) [PMID 9712716]; CTNNA1 (BioGRID) [PMID 34079125]; CTNND1 (BioGRID) [PMID 12835311, 34079125]; CTNND2 (HPRD) [PMID 12835311]; CUL3 (BioGRID) [PMID 35563538]; CYP4F8 (HPRD) [PMID 8104794]; DAPP1 (HPRD) [PMID 10880360]; DDX3X (IntAct) [PMID 15047060]; DDX5 (IntAct) [PMID 15047060]; DDX54 (BioGRID) [PMID 34079125]; DHRS2 (IntAct) [PMID 15047060]; DIP2A (BioGRID) [PMID 34079125]; DIP2B (BioGRID) [PMID 34079125]; DLG1 (IntAct/BioGRID/HPRD) [PMID 9341123, 15699074, 25241761]; DLG5 (BioGRID) [PMID 34079125]; DNAJA1 (IntAct/BioGRID) [PMID 31980649]; DNAJA2 (BioGRID) [PMID 34079125]; DNAJC7 (BioGRID) [PMID 34079125]; DNM2 (BIND/BioGRID) [PMID 15696170, 34079125]; DOK1 (HPRD) [PMID 10799545]; DOK2 (IntAct/BioGRID/HPRD) [PMID 10799545, 15831486, 25814554].
LCK interacts with DOK3 (HPRD) [PMID 10733577]; DRG1 (BioGRID) [PMID 34079125]; DSC2 (BioGRID) [PMID 34079125]; DSG2 (BioGRID) [PMID 34079125]; DSP (IntAct/BioGRID) [PMID 31980649]; DST (BioGRID) [PMID 34079125]; DSTN (BioGRID) [PMID 34079125]; DTNA (BioGRID) [PMID 34079125]; E2F7 (IntAct/BioGRID) [PMID 31980649]; EDRF1 (BioGRID) [PMID 34079125]; EEF1B2 (IntAct/BioGRID) [PMID 15047060, 31980649]; EEF1G (IntAct/BioGRID) [PMID 31980649]; EEF2 (IntAct/BioGRID) [PMID 31980649]; EFNB2 (BioGRID) [PMID 34079125]; EFR3A (BioGRID) [PMID 34079125]; EFR3B (BioGRID) [PMID 34079125]; EGFR (BioGRID) [PMID 22973453]; EGLN1 (BioGRID) [PMID 34079125]; EIF3B (IntAct) [PMID 15047060]; EIF3C (IntAct) [PMID 15047060]; EIF3D (IntAct) [PMID 15047060]; EIF3E (IntAct) [PMID 15047060]; EIF3I (IntAct) [PMID 15047060]; EIF3K (IntAct) [PMID 15047060]; EIF3M (IntAct) [PMID 15047060].
LCK interacts with EIF4A1 (IntAct/BioGRID) [PMID 31980649]; EIF4A2 (IntAct) [PMID 15047060]; ENO1 (IntAct) [PMID 15047060]; EP300 (BioGRID) [PMID 33742100]; EPB41L1 (BioGRID) [PMID 34079125]; EPB41L3 (BioGRID) [PMID 34079125]; EPB41L5 (BioGRID) [PMID 34079125]; EPHA2 (BioGRID) [PMID 34079125]; ERBB2 (BioGRID) [PMID 22973453]; ERBB3 (BioGRID) [PMID 22973453]; ERBB4 (BioGRID) [PMID 22973453]; ERBIN (BioGRID) [PMID 34079125]; ESR1 (HPRD) [PMID 7539106]; ESR2 (HPRD) [PMID 12415108]; ETFA (BioGRID) [PMID 34079125]; EXOC3 (BioGRID) [PMID 34079125]; EXOC4 (BioGRID) [PMID 34079125]; EXOC5 (BioGRID) [PMID 34079125]; EZR (HPRD) [PMID 1382070]; FAM131B (BioGRID) [PMID 34079125]; FAM171A1 (BioGRID) [PMID 34079125]; FAM171A2 (BioGRID) [PMID 34079125]; FAM171B (BioGRID) [PMID 34079125]; FAM174A (BioGRID) [PMID 16274251]; FARP1 (BioGRID) [PMID 34079125].
LCK interacts with FARSB (IntAct) [PMID 15047060]; FAS (IntAct/DIP/BioGRID/HPRD) [PMID 8864141, 20696918]; FASLG (BioGRID/HPRD) [PMID 11741599]; FCGR3A (BioGRID/HPRD) [PMID 8258691, 8405050]; FERMT2 (BioGRID) [PMID 34079125]; FGD1 (BioGRID) [PMID 34079125]; FKBP4 (BioGRID) [PMID 34079125]; FLII (BioGRID) [PMID 34079125]; FLOT1 (BioGRID) [PMID 34079125]; FLOT2 (BioGRID) [PMID 34079125]; FLT3 (IntAct) [PMID 28086240]; FMN2 (BioGRID) [PMID 34079125]; FRS2 (BioGRID) [PMID 34079125]; FYN (IntAct/BioGRID/HPRD) [PMID 7520528, 7545683, 17129785]; G3BP1 (IntAct/BioGRID) [PMID 15743820]; GAB1 (IntAct/BioGRID) [PMID 24728074, 34079125]; GAB2 (HPRD) [PMID 11572860]; GAPDH (IntAct) [PMID 15047060]; GATA3 (IntAct/BioGRID) [PMID 26871637]; GCC2 (BioGRID) [PMID 34079125]; GLMN (BioGRID) [PMID 34079125]; GNAI2 (IntAct) [PMID 15047060]; GOLGA2 (BioGRID) [PMID 34079125]; GOLGA3 (BioGRID) [PMID 34079125]; GOLGA4 (BioGRID) [PMID 34079125].
LCK interacts with GOLGA5 (BioGRID) [PMID 34079125]; GOLGB1 (BioGRID) [PMID 34079125]; GPRIN1 (BioGRID) [PMID 34079125]; GPRIN3 (BioGRID) [PMID 34079125]; GRAP (HPRD) [PMID 8995379]; GRB2 (IntAct) [PMID 23460737]; H2BC10 (IntAct) [PMID 15047060, 31980649]; H2BC13 (IntAct/BioGRID) [PMID 31980649]; H2BC14 (IntAct/BioGRID) [PMID 31980649]; H2BC15 (IntAct/BioGRID) [PMID 31980649]; H2BC18 (IntAct/BioGRID) [PMID 31980649]; H2BC4 (IntAct) [PMID 15047060, 31980649]; H2BC5 (IntAct/BioGRID) [PMID 31980649]; H2BC6 (IntAct) [PMID 15047060, 31980649]; H2BC7 (IntAct) [PMID 15047060, 31980649]; H2BC8 (IntAct) [PMID 15047060, 31980649]; H2BC9 (IntAct/BioGRID) [PMID 31980649]; HAVCR2 (IntAct/BioGRID) [PMID 22863785, 26492563]; HCK (IntAct/BioGRID) [PMID 32707033]; HEXIM1 (BioGRID) [PMID 29845934]; HNRNPA1 (IntAct) [PMID 15047060]; HNRNPA2B1 (IntAct) [PMID 15047060]; HNRNPD (IntAct) [PMID 15047060]; HNRNPH1 (IntAct) [PMID 15047060]; HSP90AA1 (IntAct/DIP/BioGRID/HPRD) [PMID 8043579, 15047060, 16888650, 22939624, 31980649, 36490346].
LCK interacts with HSP90AB1 (IntAct/BioGRID) [PMID 15047060, 22939624, 31980649]; HSP90AB3P (IntAct/BioGRID) [PMID 31980649]; HSPA1A (BioGRID) [PMID 31980649, 34079125]; HSPA1B (BioGRID) [PMID 31980649, 34079125]; HSPA5 (IntAct/BioGRID) [PMID 31980649]; HSPA6 (IntAct/BioGRID) [PMID 31980649]; HSPA7 (BioGRID) [PMID 31980649, 34079125]; HSPA8 (IntAct/BioGRID) [PMID 15047060, 31980649]; HSPA9 (IntAct/BioGRID) [PMID 31980649]; HSPB1 (IntAct/BioGRID) [PMID 31980649]; HSPD1 (IntAct/BioGRID) [PMID 15047060, 30021884]; IARS1 (IntAct/BioGRID) [PMID 31980649]; IFNAR1 (HPRD) [PMID 9403695]; IKBKG (IntAct/BioGRID) [PMID 20098747]; IL2RB (BioGRID/HPRD) [PMID 1460037, 2047859, 7499846, 8260646, 8440263, 10214954 and 1 more]; IRS4 (BioGRID) [PMID 34079125]; ITK (HPRD) [PMID 9312162]; JAK3 (HPRD) [PMID 11278738]; JPH1 (BioGRID) [PMID 34079125]; JUP (BioGRID) [PMID 34079125]; KALRN (BioGRID) [PMID 34079125]; KHDRBS1 (BIND/IntAct/BioGRID/HPRD) [PMID 7852312, 9045636, 11278465, 16107303, 16274251, 16888650]; KIAA1217 (BioGRID) [PMID 34079125]; KIAA1549 (BioGRID) [PMID 34079125]; KIAA1671 (BioGRID) [PMID 34079125].
LCK interacts with KIDINS220 (BioGRID) [PMID 34079125]; KIF14 (BioGRID) [PMID 31586073]; KIF16B (BioGRID) [PMID 34079125]; KIT (IntAct/BioGRID/HPRD) [PMID 9788619, 24728074]; KPNB1 (IntAct) [PMID 15047060]; LARP7 (BioGRID) [PMID 29845934]; LAT (IntAct/BioGRID/HPRD) [PMID 12359715, 14523017, 16938345]; LAX1 (HPRD) [PMID 12359715]; LCP2 (IntAct/HPRD) [PMID 8702662, 10556826, 21725281]; LIME1 (HPRD) [PMID 14610044]; LLGL1 (BioGRID) [PMID 34079125]; LMTK2 (BioGRID) [PMID 34079125]; LRPPRC (IntAct) [PMID 15047060]; LSR (BioGRID) [PMID 34079125]; LYN (IntAct/BioGRID/HPRD) [PMID 7545683, 9175835, 15554700, 17005671, 17382937, 18070987 and 1 more]; LZTS2 (IntAct/BioGRID) [PMID 25416956, 34079125]; MACF1 (BioGRID) [PMID 34079125]; MAD2L2 (BioGRID) [PMID 34079125]; MAP3K21 (BioGRID) [PMID 34079125]; MAP4K4 (BioGRID) [PMID 34079125]; MAPK1 (IntAct/BioGRID/HPRD) [PMID 7499846, 8626561, 15967991]; MAPK3 (HPRD) [PMID 8506364]; MAPT (BioGRID) [PMID 9763511, 21269457]; MARK2 (BioGRID) [PMID 34079125]; MARK3 (BioGRID) [PMID 34079125].
LCK interacts with MAT2A (IntAct/BioGRID) [PMID 31980649]; MED25 (IntAct) [PMID 19290556]; MED28 (IntAct/HPRD) [PMID 10656681, 16899217]; MET (IntAct/BioGRID) [PMID 24728074]; MINK1 (BioGRID) [PMID 34079125]; MME (IntAct) [PMID 15047060]; MOB2 (BioGRID) [PMID 37536630]; MPP7 (BioGRID) [PMID 34079125]; MPRIP (BioGRID) [PMID 34079125]; MS4A1 (BioGRID/HPRD) [PMID 7545683]; MTHFD2 (BioGRID) [PMID 36736316]; MUC1 (HPRD) [PMID 14766232]; MYL12A (IntAct) [PMID 15047060]; MYL6 (IntAct) [PMID 15047060]; MYO1B (BioGRID) [PMID 34079125]; MYO1C (BioGRID) [PMID 34079125]; MYO1D (BioGRID) [PMID 34079125]; MYO5A (BioGRID) [PMID 34079125]; MYO6 (BioGRID) [PMID 34079125]; NAV1 (BioGRID) [PMID 34079125]; NCKAP5L (BioGRID) [PMID 34079125]; NCL (IntAct) [PMID 15047060]; NEDD9 (BioGRID/HPRD) [PMID 8879209]; NF1 (IntAct/BioGRID) [PMID 31980649, 34079125]; NFKBIA (BIND/HPRD) [PMID 8797825, 14534291].
LCK interacts with NFKBID (IntAct/BioGRID) [PMID 32296183]; NHSL3 (BioGRID) [PMID 34079125]; NIBAN2 (BioGRID) [PMID 34079125]; NISCH (BioGRID) [PMID 34079125]; NOLC1 (IntAct/BioGRID) [PMID 31980649]; NOS1AP (BioGRID) [PMID 34079125]; NOTCH1 (BioGRID/HPRD) [PMID 12682059, 14583609]; NOTCH2 (BioGRID) [PMID 34079125]; NPM1 (IntAct/BioGRID) [PMID 15047060, 34079125]; NR3C1 (IntAct/BioGRID/HPRD) [PMID 16888650]; NUDC (BioGRID) [PMID 34079125]; NUDCD3 (BioGRID) [PMID 34079125]; NUMB (BioGRID) [PMID 34079125]; NUMBL (BioGRID) [PMID 34079125]; OBSL1 (BioGRID) [PMID 31343991]; OCLN (BioGRID) [PMID 34079125]; OCRL (BioGRID) [PMID 34079125]; PAG1 (IntAct/BioGRID/HPRD) [PMID 10790433, 18070987]; PAK2 (BioGRID/HPRD) [PMID 16374509]; PALM (BioGRID) [PMID 34079125]; PALM2AKAP2 (BioGRID) [PMID 34079125]; PARD3 (BioGRID) [PMID 34079125]; PEAK1 (BioGRID) [PMID 34079125]; PECAM1 (BioGRID/HPRD) [PMID 9624175]; PFKL (BioGRID) [PMID 34079125].
LCK interacts with PFKM (BioGRID) [PMID 34079125]; PFKP (BioGRID) [PMID 34079125]; PHACTR4 (BioGRID) [PMID 34079125]; PHB1 (IntAct) [PMID 15047060]; PHLDB3 (BioGRID) [PMID 34079125]; PI4KA (BioGRID) [PMID 8246987, 34079125]; PIH1D1 (BioGRID) [PMID 34079125]; PIK3CA (BioGRID/HPRD) [PMID 8020561, 8246987, 14583609]; PIK3R1 (IntAct/BioGRID/HPRD) [PMID 7504174, 8246987, 8294442, 8397196, 34079125]; PIK3R2 (BioGRID) [PMID 34079125]; PKHD1 (BioGRID) [PMID 34079125]; PKN3 (BioGRID) [PMID 34079125]; PKP2 (BioGRID) [PMID 34079125]; PKP4 (BioGRID) [PMID 34079125]; PLCG1 (DIP/HPRD) [PMID 1500851, 20696918]; PLCG2 (HPRD) [PMID 12181444]; PLCH1 (BioGRID) [PMID 34079125]; PLD2 (HPRD) [PMID 12697812]; PLEKHA4 (BioGRID) [PMID 31091453]; PLEKHA5 (BioGRID) [PMID 34079125]; PLEKHA6 (BioGRID) [PMID 34079125]; PLEKHA7 (BioGRID) [PMID 34079125]; PPFIA1 (BioGRID) [PMID 34079125]; PPFIBP1 (BioGRID) [PMID 34079125]; PPID (BioGRID) [PMID 34079125].
LCK interacts with PPP1R13B (BioGRID) [PMID 34079125]; PPP2R2C (BIND) [PMID 7532720]; PRKACA (HPRD) [PMID 8506364]; PRKCA (HPRD) [PMID 8506364]; PRKCD (HPRD) [PMID 11381116]; PRKCQ (IntAct/BioGRID/HPRD) [PMID 10383400, 10652356, 21964608]; PRP4K (BioGRID) [PMID 34079125]; PSD3 (BioGRID) [PMID 34079125]; PTK2 (BioGRID/HPRD) [PMID 9257837, 26871637]; PTK2B (BioGRID/HPRD) [PMID 9091579, 9257837]; PTPN1 (IntAct) [PMID 8940134]; PTPN11 (HPRD) [PMID 10617656]; PTPN12 (IntAct) [PMID 19167335]; PTPN13 (BioGRID) [PMID 34079125]; PTPN14 (BioGRID) [PMID 34079125]; PTPN22 (IntAct/BioGRID/HPRD) [PMID 16461343, 19167335, 21719704]; PTPN6 (IntAct/BioGRID/HPRD) [PMID 8114715, 10617656, 11294838, 19167335]; PTPRB (IntAct) [PMID 19167335]; PTPRC (IntAct/DIP/BioGRID/HPRD) [PMID 7507203, 8473339, 8576115, 9533446, 10369126, 14625311 and 3 more]; PTPRCAP (BioGRID) [PMID 7499298]; PTPRF (BioGRID/HPRD) [PMID 12496362]; PTPRG (IntAct) [PMID 19167335]; PTPRH (BioGRID/HPRD) [PMID 12837766]; PTPRJ (IntAct) [PMID 19167335]; PTPRK (IntAct) [PMID 19167335].
LCK interacts with PTPRM (IntAct) [PMID 19167335]; PTPRO (IntAct) [PMID 19167335]; PTPRZ1 (IntAct) [PMID 19167335]; PTS (IntAct/BioGRID) [PMID 31980649]; PXN (BioGRID/HPRD) [PMID 9488700]; RAB11FIP1 (BioGRID) [PMID 34079125]; RACK1 (IntAct) [PMID 15047060]; RAF1 (BioGRID/HPRD) [PMID 8939988]; RAI14 (BioGRID) [PMID 34079125]; RAN (IntAct/BioGRID) [PMID 15047060, 31980649]; RARA (BioGRID) [PMID 34079125]; RARS1 (IntAct/BioGRID) [PMID 31980649]; RASA1 (BioGRID/HPRD) [PMID 1850098, 11389730]; RASAL2 (BioGRID) [PMID 34079125]; RBM3 (IntAct/BioGRID) [PMID 31980649]; RBMX (IntAct/BioGRID) [PMID 31980649]; RBMXL1 (IntAct/BioGRID) [PMID 31980649]; RHOH (BioGRID) [PMID 27574848]; RICTOR (BioGRID) [PMID 34079125]; RIN3 (IntAct/BioGRID) [PMID 25814554]; ROR2 (BioGRID) [PMID 34079125]; RORB (IntAct/BioGRID) [PMID 32296183]; RP9 (IntAct/BioGRID) [PMID 31980649]; RPL11 (IntAct) [PMID 15047060]; RPL15 (BioGRID) [PMID 34079125].
LCK interacts with RPL18 (IntAct) [PMID 15047060]; RPL22 (IntAct) [PMID 15047060]; RPL22L1 (IntAct/BioGRID) [PMID 31980649]; RPL7 (IntAct) [PMID 15047060]; RPL7A (IntAct/BioGRID) [PMID 15047060, 34079125]; RPLP0 (IntAct) [PMID 15047060]; RPLP1 (IntAct) [PMID 15047060]; RPS10 (IntAct) [PMID 15047060]; RPS11 (BioGRID) [PMID 34079125]; RPS12 (IntAct) [PMID 15047060]; RPS13 (IntAct) [PMID 15047060]; RPS18 (IntAct) [PMID 15047060]; RPS19 (IntAct) [PMID 15047060]; RPS24 (IntAct) [PMID 15047060]; RPS3A (IntAct) [PMID 15047060]; RPS4X (IntAct) [PMID 15047060]; RPS7 (IntAct) [PMID 15047060]; RPS8 (IntAct/BioGRID) [PMID 15047060, 34079125]; RPS9 (IntAct/BioGRID) [PMID 15047060, 34079125]; RPSA (IntAct) [PMID 15047060]; SAFB (IntAct/BioGRID) [PMID 31980649]; SCRIB (BioGRID) [PMID 34079125]; SDC3 (BioGRID) [PMID 12837766]; SEPTIN7 (BioGRID) [PMID 34079125]; SFN (IntAct) [PMID 36931259].
LCK interacts with SH2B3 (BioGRID/HPRD) [PMID 10799879]; SH2D1A (IntAct/HPRD) [PMID 15096483, 24688028]; SH2D2A (IntAct/HPRD) [PMID 10553045, 15827961, 16839418]; SH3BP2 (IntAct/HPRD) [PMID 15751964]; SH3KBP1 (BioGRID) [PMID 15707590]; SHC1 (HPRD) [PMID 12237775]; SIPA1L2 (BioGRID) [PMID 34079125]; SIT1 (BioGRID/HPRD) [PMID 10209036]; SKAP1 (BioGRID/HPRD) [PMID 9195899, 10229084]; SKAP2 (BioGRID) [PMID 29568343]; SLAMF6 (IntAct) [PMID 24688028]; SLC12A2 (BioGRID) [PMID 34079125]; SLC25A18 (IntAct/BioGRID) [PMID 31980649]; SLC25A22 (IntAct/BioGRID) [PMID 31980649]; SLC25A6 (IntAct/BioGRID) [PMID 31980649]; SLC30A6 (BioGRID) [PMID 34079125]; SLC3A2 (BioGRID) [PMID 34079125]; SMAD2 (BioGRID) [PMID 16806069]; SMAD3 (BioGRID) [PMID 16806069]; SMURF1 (BioGRID) [PMID 20804422]; SNAP23 (BioGRID) [PMID 34079125]; SNTB2 (BioGRID) [PMID 34079125]; SNX6 (BioGRID) [PMID 34079125]; SOCS1 (BioGRID) [PMID 21234523, 31101761]; SOCS2 (BioGRID) [PMID 21234523].
LCK interacts with SOCS3 (BioGRID) [PMID 21234523]; SOS1 (BioGRID) [PMID 16274251]; SPTAN1 (BioGRID) [PMID 34079125]; SPTBN1 (BioGRID) [PMID 34079125]; SPTBN2 (BioGRID) [PMID 34079125]; SQSTM1 (BioGRID/HPRD) [PMID 8650207]; SRC (IntAct/DIP/BioGRID) [PMID 17129785, 20696918, 32707033]; SSRP1 (IntAct) [PMID 15047060]; ST13 (BioGRID) [PMID 34079125]; STAT1 (HPRD) [PMID 7657660]; STAT3 (IntAct/BioGRID/HPRD) [PMID 10825200, 18070987, 25814554]; STAT5A (HPRD) [PMID 10825200]; STIM1 (BioGRID) [PMID 34079125]; STIP1 (BioGRID) [PMID 34079125]; STK38 (IntAct/BioGRID) [PMID 31980649]; STUB1 (BioGRID) [PMID 34079125]; SUGT1 (BioGRID) [PMID 34079125]; SYK (IntAct/BioGRID/HPRD) [PMID 7539035, 8621719, 8798676, 15536084]; SYNJ1 (BioGRID) [PMID 34079125]; TANC1 (BioGRID) [PMID 34079125]; TARS2 (BioGRID) [PMID 34079125]; TCP1 (IntAct/BioGRID) [PMID 31980649]; THEMIS (IntAct) [PMID 23460737]; THY1 (BioGRID/HPRD) [PMID 1351058]; TMPO (IntAct/BioGRID) [PMID 31980649].
LCK interacts with TNKS1BP1 (BioGRID) [PMID 34079125]; TNPO1 (IntAct) [PMID 15047060]; TOMM22 (BioGRID) [PMID 34079125]; TOMM34 (BioGRID) [PMID 34079125]; TRAT1 (BioGRID/HPRD) [PMID 9687533, 10790433]; TRIM35 (IntAct/BioGRID) [PMID 32296183]; TRIO (BioGRID) [PMID 34079125]; TRIP11 (BioGRID) [PMID 34079125]; TRPV4 (BioGRID/HPRD) [PMID 12538589]; TTC1 (BioGRID) [PMID 34079125]; TTC4 (BioGRID) [PMID 34079125]; TTC9C (BioGRID) [PMID 34079125]; TUB (HPRD) [PMID 10455176]; TUBA1A (IntAct) [PMID 15047060]; TUBB (IntAct/BioGRID) [PMID 15047060, 31980649]; TUBB4B (IntAct/BioGRID/HPRD) [PMID 9751747, 31980649]; UBAP2 (IntAct/BioGRID) [PMID 32296183]; UBB (IntAct) [PMID 15047060]; UBC (IntAct/BioGRID) [PMID 18539162]; UBE3A (BioGRID) [PMID 10449731]; UBXN6 (BioGRID) [PMID 34079125]; UHRF2 (IntAct/BioGRID) [PMID 21952639]; UNC119 (BioGRID/HPRD) [PMID 14757743, 36736316]; UNC119B (BioGRID) [PMID 36736316]; UNC45A (BioGRID) [PMID 34079125].
LCK interacts with UQCRQ (IntAct/BioGRID) [PMID 31980649]; USO1 (BioGRID) [PMID 34079125]; USP11 (BioGRID) [PMID 36490346]; USP19 (HPRD) [PMID 12923183]; USP54 (BioGRID) [PMID 34079125]; USP6NL (BioGRID) [PMID 34079125]; USP7 (BioGRID) [PMID 36490346]; UTRN (BioGRID) [PMID 34079125]; VANGL1 (BioGRID) [PMID 34079125]; VARS1 (IntAct/BioGRID) [PMID 31980649]; VAV1 (IntAct/HPRD) [PMID 10669745, 17050525]; VDAC1 (IntAct) [PMID 15047060]; VDAC2 (IntAct) [PMID 15047060]; VDAC3 (IntAct) [PMID 15047060]; VIM (IntAct) [PMID 15047060]; WAS (IntAct/BioGRID) [PMID 16107303, 16293614]; WASL (IntAct/BioGRID) [PMID 16293614]; WDR6 (BioGRID) [PMID 34079125]; XPR1 (BioGRID) [PMID 34079125]; XRCC5 (IntAct/BioGRID) [PMID 31980649]; YARS1 (BioGRID) [PMID 34079125]; YBX1 (IntAct) [PMID 15047060]; YES1 (IntAct/BioGRID) [PMID 31980649, 32707033]; YWHAE (IntAct) [PMID 36931259]; YWHAQ (BioGRID) [PMID 19010391].
LCK interacts with YWHAZ (IntAct/BioGRID) [PMID 10026197, 15795225, 31980649]; ZAP70 (IntAct/BioGRID/HPRD) [PMID 7539035, 7760813, 8798643, 9685404, 10318843, 10556826 and 2 more]; ZDHHC5 (BioGRID) [PMID 34079125].
LCK is in a complex with CAMLG (CORUM) [PMID 16111633]; CD8A (CORUM) [PMID 11034334]; EPHA1 (CORUM) [PMID 17634955]; FYN (CORUM) [PMID 7545683]; LAT (CORUM) [PMID 16938345]; LCP2 (CORUM) [PMID 16938345]; LYN (CORUM) [PMID 7545683]; MS4A1 (CORUM) [PMID 7545683]; NOTCH1 (CORUM) [PMID 14583609]; PIK3R1 (CORUM) [PMID 14583609, 17634955]; PLCG1 (CORUM) [PMID 16938345]; PTK2B (CORUM) [PMID 17634955].